microRNA: hsa-miR-18a*
Species: Homo sapiens
Database: miRecords validated targets

Validated targets (1):
- KRAS (KRas proto-oncogene, GTPase): PMID 19372139
